# positive regulation of myotube differentiation (GO:0010831)

Organism: Danio rerio
Source: FishEnrichr library GO Biological Process GeneRIF Predicted zscore
Set type: genes predicted for the term from their co-expression with genes already linked to it

Genes (100):
- ajuba (ajuba LIM protein)
- akt2 (AKT serine/threonine kinase 2)
- alcamb (activated leukocyte cell adhesion molecule b)
- and2 (actinodin2)
- aplnra (apelin receptor a)
- boc (BOC cell adhesion associated, oncogene regulated)
- cad (carbamoyl-phosphate synthetase 2, aspartate transcarbamylase, and dihydroorotase)
- cdh2 (cadherin 2, type 1, N-cadherin (neuronal))
- cdkn1ca (cyclin dependent kinase inhibitor 1Ca)
- cdon (cell adhesion associated, oncogene regulated)
- cemip2 (cell migration inducing hyaluronidase 2)
- cers2b (ceramide synthase 2b)
- col18a1a (collagen type XVIII alpha 1 chain a)
- col4a5 (collagen type IV alpha 5 chain)
- col4a6 (collagen, type IV, alpha 6)
- crabp2a (cellular retinoic acid binding protein 2, a)
- crabp2b (cellular retinoic acid binding protein 2, b)
- cyp26c1 (cytochrome P450 family 26 subfamily C member 1)
- cyp2aa9 (cytochrome P450, family 2, subfamily AA, polypeptide 9)
- dag1 (dystroglycan 1)
- dld (deltaD)
- dlx3b (distal-less homeobox 3b)
- e2f7 (E2F transcription factor 7)
- efnb2b (ephrin B2b)
- ephb4a (eph receptor B4a)
- ephb4b (eph receptor B4b)
- ewsr1a (EWS RNA binding protein 1a)
- fbn3 (fibrillin 3)
- fgf3 (fibroblast growth factor 3)
- fgfr2 (fibroblast growth factor receptor 2)
- foxc1a (forkhead box C1a)
- frem1b (Fras1 related extracellular matrix 1b)
- frem3 (Fras1 related extracellular matrix 3)
- fzd7a (frizzled class receptor 7a)
- gbx2 (gastrulation brain homeobox 2)
- gli1 (GLI family zinc finger 1)
- gli2a (GLI family zinc finger 2a)
- gli2b (GLI family zinc finger 2b)
- gpc4 (glypican 4)
- greb1 (growth regulating estrogen receptor binding 1)
- hapln1a (hyaluronan and proteoglycan link protein 1a)
- her8a (hairy-related 8a)
- hes1 (hes family bHLH transcription factor 1)
- hey1 (hes related family bHLH transcription factor with YRPW motif 1)
- hmcn2 (hemicentin 2)
- hoxb1a (homeobox B1a)
- hoxc9a (homeobox C9a)
- hoxd4a (homeobox D4a)
- id1 (inhibitor of DNA binding 1, HLH protein)
- igf2bp1 (insulin like growth factor 2 mRNA binding protein 1)
- isl2a (ISL LIM homeobox 2a)
- itga8 (integrin subunit alpha 8)
- jam3b (junctional adhesion molecule 3b)
- kdm6ba (lysine demethylase 6Ba)
- lama1 (laminin subunit alpha 1)
- lamb1a (laminin subunit beta 1a)
- meis3 (myeloid ecotropic viral integration site 3)
- meox1 (mesenchyme homeobox 1)
- myf5 (myogenic factor 5)
- net1 (neuroepithelial cell transforming 1)
- neurog1 (neurogenin 1)
- nkx2.7 (NK2 transcription factor related 7)
- nog1 (noggin 1)
- notch3 (notch receptor 3)
- olig4 (oligodendrocyte transcription factor 4)
- paics (phosphoribosylaminoimidazole carboxylase, phosphoribosylaminoimidazole succinocarboxamide synthetase)
- panx1a (pannexin 1a)
- pard6gb (par-6 family cell polarity regulator gamma b)
- pax3b (paired box 3b)
- pcdh18b (protocadherin 18b)
- pcna (proliferating cell nuclear antigen)
- pes1 (pescadillo ribosomal biogenesis factor 1)
- plod1a (procollagen-lysine, 2-oxoglutarate 5-dioxygenase 1a)
- prpf8 (pre-mRNA processing factor 8)
- prps1a (phosphoribosyl pyrophosphate synthetase 1A)
- ptgs2a (prostaglandin-endoperoxide synthase 2a)
- rasl11b (RAS-like, family 11, member B)
- rax (retina and anterior neural fold homeobox)
- sae1 (SUMO1 activating enzyme subunit 1)
- sec31a (SEC31 homolog A, COPII coat complex component)
- selenon (selenoprotein N)
- serpinh1b (serpin peptidase inhibitor, clade H (heat shock protein 47), member 1b)
- six3b (SIX homeobox 3b)
- smarca4a (SWI/SNF related BAF chromatin remodeling complex subunit ATPase 4a)
- smarcc1a (SWI/SNF related BAF chromatin remodeling complex subunit C1a)
- smo (smoothened, frizzled class receptor)
- sox11a (SRY-box transcription factor 11a)
- sox5 (SRY-box transcription factor 5)
- sulf1 (sulfatase 1)
- tardbp
- tfap2a (transcription factor AP-2 alpha)
- tfap2c (transcription factor AP-2 gamma (activating enhancer binding protein 2 gamma))
- trpv4 (transient receptor potential cation channel, subfamily V, member 4)
- vangl2 (VANGL planar cell polarity protein 2)
- wnt3a (wingless-type MMTV integration site family, member 3A)
- wnt5b (wingless-type MMTV integration site family, member 5b)
- yap1 (Yes1 associated transcriptional regulator)
- ybx1 (Y box binding protein 1)
- zbtb16a (zinc finger and BTB domain containing 16a)
- znf703 (zinc finger protein 703)
